Set: 17023574-TableS2
Species: Homo sapiens
Database: Harmonizome dataset GeneSigDB Published Gene Signatures
Study: PMID:17023574
Link: http://genesigdb.org/genesigdb/signaturedetail.jsp?signatureId=17023574-TableS2
Set type: PubMedID
Association: gene-PubMedID associations by PubMedID of publication reporting gene signature
Measurement: association by data aggregation

Genes (361):
DKC1, SSR3, FAM53B, GNAQ, FAM174A, BLOC1S6, PLRG1, EMC7, PSMA2, TRAF3, C5orf24, ALG3, CD79A, RRAS2, PLPP3, MRPL15, RAP2C, CHAC2, ZNF740, NIPA2, PAICS, OTUD6B, HACD3, DBI, SIGMAR1,
RRN3, SLC25A39, ATP13A1, H2AC19, RPL37A, ALKBH2, AGK, SLC71A2, UXS1, AVEN, MTPAP, TMED5, IFI16, KRR1, NME1-NME2, TCERG1, GOLM2, SCUBE3, ZBTB35, POLK, GGH, TMEM33, NIPSNAP3A, RBM8A, PTPRJ,
PAX5, PHF20, MTSS1, UTP4, H2BC10, C1QBP, SLC35E3, RRP1B, AIMP1, POLR1F, FBLN2, ABCC10, EGLN1, ETS1, CDK9, IGHGP, HSPA9, SUCLG2, SH3BP5, SRPK2, CDK2AP1, SLC38A7, BCL11A, DIMT1, TRPS1,
BRIX1, GPI, FLT1, DNAAF4, SNN, ATG4C, KIF11, ST3GAL6, NFS1, OTUD4, ZNF43, DDX21, ACTR5, COX20, KLF2, B3GAT3, RNF14, IL10RA, ABCE1, SIPA1, ASF1A, CYP2R1, RCN2, POLD2, ZNG1F,
RPS27A, ODAD3, BNIP3L, RPP40, KRIT1, PKM, PRKRA, CDKN1C, GTF2H2C, LAP3, TNFRSF1A, FASTKD3, SLC30A1, INO80, MORC1, KLHL20, SDE2, SIAE, NBEA, SAP30, DARS1, THOP1, CCDC125, EEF1E1, AASDHPPT,
MAN2A1, MTHFD2L, TRIM15, BANP, PGK1, SLC10A3, LPIN2, TRIM65, DONSON, ATP13A3, TMEM168, FADS3, DPY19L3, TLNRD1, SLC9B2, RPS11, HBA1, KLHL22, TIMM21, PIGM, RIPK3, SLC7A7, CSNK1A1, ZBTB21, PTP4A1,
RGS3, RIOX2, SSBP1, RASD1, FANCL, SUMF2, ATP5MC3, IKZF4, MSANTD4, TMEM259, NADK2, H4C4, NOD2, TMEM231, CCT3, POLE3, IFRD2, DBF4, PRPF4, TRIM7, AFG2B, PFDN4, SLC39A8, CFAP68, EPB41,
RARA, NMNAT3, MRPL50, ZNF367, SVIP, MBTPS2, ZBED3, WASF2, CDC37L1, TMEM147, PNO1, PIK3CD, ING1, TMOD3, ITFG1, MYO6, NXT2, CARNMT1, TAPBPL, FKBP7, GJA9, DNAJC21, CX3CR1, VPREB3, HYI,
SCAMP1, XPO1, TMEM192, PRDM2, ARV1, TIPRL, MIMS2, RRM2, ZNF415, L3MBTL2, IDH3A, H2AC6, MAPKAP1, PPA2, PPIB, TTC13, CMTM8, TMEM97, NUDT19, LY9, IGLV4-3, PHLDB2, IGHA1, SRFBP1, GRSF1,
TMEM212, IGHV4-61, CACTIN, CBR4, LIN9, UBA2, FNBP1, MDM2, PRC1, KCTD18, CYTH2, ANKRD12, GFOD3P, FAM30A, ZMAT3, CMSS1, OXR1, ADPGK, PARP15, SPATS2L, GANAB, SLC35D4, METRNL, ACSL4, HBB,
STXBP6, GET3, CCSAP, USP16, ZFAND5, GLCCI1, BUB3, RASEF, H2BC21, PLPP1, FAM120A, GAPDH, LTAP1, IGHV5-78, AK2, CSGALNACT1, MRPL24, ZCCHC2, TMEM267, MAPKAPK2, MYB, SIRPA, FOXO1, ZNF763, OGT,
EDEM3, ECT2, TGIF1, APTX, PDE4B, CFL1, ROBO4, SLC25A32, LEF1, CHSY1, TOPORS, ELK4, CD69, AMN, MANEA, THUMPD3, VDAC1, DDR1, ZC3H15, SMAD5, DOT1L, NCAPD3, PLSCR1, MPC2, SNHG15,
WDR12, GNA11, CHML, CYFIP2, SH3BGRL, XIST, NDC1, HNRNPU, SREK1IP1, SNX15, CD74, H2BC7, KLF7, FNBP4, MAD2L1, PABIR2, LARS1, SPINT2, ACBD6, ATP11B, HNRNPLL, ACAD8, PILRB, NIFK, LSM5,
TXN, LIN7C, C1orf115, C1QTNF3, H2BC4, MBLAC2, IGHV3-30, PATJ, CD52, FBXO16, GART, MS4A1, TPK1, ZNG1A, MRPL32, MROH1, DKK1, LYPLAL1, UBE3C, UBE2D4, FBXO22, GLMP, SLC15A3, TWNK, H1-2,
INTS13, PHF19, MYO1G, NFATC2IP, IGIP, RPP25, SUB1, NFATC1, PIK3AP1, IPO7, IGLL5
